Organism: Xenopus laevis
Source: Gene Ontology annotations
Aspect: biological process
Evidence codes: IEA electronic annotation

Genes annotated directly (2):
- ubr1.L (ubiquitin protein ligase E3 component n-recognin 1 L homeolog): acts upstream of or within, IEA
- ubr2.S (ubiquitin protein ligase E3 component n-recognin 2 S homeolog): acts upstream of or within, IEA

GO term: ubiquitin-dependent protein catabolic process via the N-end rule pathway
The chemical reactions and pathways resulting in the breakdown of a protein or peptide covalently tagged with ubiquitin, via the N-end rule pathway. In the N-end rule pathway, destabilizing N-terminal residues (N-degrons) in substrates are recognized by E3 ligases (N-recognins), whereupon the substrates are linked to ubiquitin and then delivered to the proteasome for degradation.
Identifier: GO:0071596
Synonyms: ubiquitin-dependent protein breakdown via the N-end rule pathway; ubiquitin-dependent protein catabolism via the N-end rule pathway; ubiquitin-dependent protein degradation via the N-end rule pathway
Parent terms: is a proteasome-mediated ubiquitin-dependent protein catabolic process
